Organism: Homo sapiens
Source: Harmonizome dataset DISEASES Experimental Gene-Disease Association Evidence Scores 2025
Set type: disease
Association: gene-disease associations by integrating evidence from experimental studies
Measurement: genetic association by data aggregation from genome-wide association and other genetic association studies

Genes (274):
MC1R, TCF25, TUBB3, SPIRE2, MTAP, FANCA, DBNDD1, DPEP1, DEF8, CHMP1A, CDK10, ZNF276, SPATA33, VPS9D1, DRC4, SPATA2L, PIGU, MAP1LC3A, NCOA6, TERT, CLPTM1L, SLC6A18, SLK, SH3PXD2A, STN1,
OCA2, HERC2, PRDM7, CPNE7, SLC6A3, AHR, SLC6A19, SETDB1, WASL-DT, ANXA9, CERS2, TYR, GRM5, NOX4, EIF2S2, RALY, CDKN2B, CDKN2A, RXFP3, C1QTNF3, AMACR, ADAMTS12, SLC45A2, LYSMD3, ADGRV1,
MITF, C11orf65, ATM, NPAT, CYP1B1, RMDN2, MYNN, ACTRT3, LRRC34, LRRC31, LRRIQ4, PLA2G6, SLC16A8, PICK1, BAIAP2L2, MAFF, TMEM184B, SPG7, RPL13, ANKRD11, FAM3B, TMPRSS2, MX2, BACE2, MX1,
MKLN1, PPARGC1B, PDE6A, ARNT, DCST1, EFNA4, PMVK, EFNA3, LENEP, CKS1B, FLAD1, DCST2, PBXIP1, PYGO2, SHC1, ZBTB7B, ADAM15, CDKAL1, BNIPL, MINDY1, CDC42SE1, C1orf56, PRUNE1, MLLT11, DYNLRB1,
ITCH, MED13L, MYH7B, GSS, TRPC4AP, ACSS2, FMN1, GREM1, TP53INP2, CDH3, CDH1, TANGO6, TRPA1, MMP24OS, MMP24, UQCC1, EIF6, PROCR, SACK1C, MCF2L, ATP11A, STMN3, ZBTB46, GMEB2, RTEL1,
SLC2A4RG, ARFRP1, ZGPAT, TNFRSF6B, LIME1, POT1, GPR37, TYRP1, RPGRIP1L, FTO, EPB41L1, CNBD2, SCAND1, LURAP1L, DDX47, APOLD1, HEBP1, GPRC5D, GPRC5A, POGLUT3, SENP3, SOX15, SAT2, EIF4A1, ATP1B2,
EFNB3, CD68, SHBG, MPDU1, FXR2, DNAH2, TP53, WRAP53, DTNB, CTSK, NUP50, CASP8, UPK3A, TRAK2, CASP10, SIRAL2, FLACC1, KIAA0930, HELZ2, DMRTA1, RAB5IF, SLA2, MYL9, TGIF2, NDRG3,
DLGAP4, AKAP12, AGR3, SOX6, OSMR, ACSF3, ZNF778, SLC22A31, CDH15, STRADB, TDP1, EFCAB11, KCNK13, LTA4H, CCDC38, SNRPF, AMDHD1, HAL, MFSD12, SMIM24, NFIC, TBXA2R, CACTIN, FZR1, GIPC3,
HMG20B, DOHH, PIP5K1C, ASIP, SUGCT, COL17A1, CCND1, PTPN22, AP4B1, OLFML3, RSBN1, DCLRE1B, HIPK1, BCL2L15, GABPB2, BACH2, HR, NPM2, FGF17, BMP1, NUDT18, XPO7, DMTN, LGI3, SFTPC,
REEP4, PARP1, TRABD, TUBGCP6, MAPK12, DENND6B, PLXNB2, SELENOO, PPP6R2, HDAC10, MAPK11, FOXD3, MAGI3, LRIG2, UCK1, RAPGEF1, POMT1, PRRT1B, LTO1, CDK5RAP1, SNTA1, CBFA2T2, DUSP22, IRF4, EXOC2,
LEKR1, TIPARP, ZFP36L1, RAD51B, TMCC2, DSTYK, NUAK2, RBBP5, HSD17B2, MPHOSPH6, ARHGEF12, TLCD5, OAF, POU2F3, FOXQ1, PSMB9, PSMB8, HLA-DQA2, TAP1, TAP2, HLA-DOB, HLA-DQB2, CDCA7L, RAPGEF5

Set: Melanoma
A malignant neoplasm derived from cells that are capable of forming melanin, which may occur in the skin of any part of the body, in the eye, or, rarely, in the mucous membranes of the genitalia, anus, oral cavity, or other sites. It occurs mostly in adults and may originate de novo or from a pigmented nevus or malignant lentigo. Melanomas frequently metastasize widely, and the regional lymph nodes, liver, lungs, and brain are likely to be involved. The incidence of malignant skin melanomas is rising rapidly in all parts of the world. (Stedman, 25th ed; from Rook et al., Textbook of Dermatology, 4th ed, p2445). A malignant, usually aggressive tumor composed of atypical, neoplastic melanocytes. Most often, melanomas arise in the skin (cutaneous melanomas) and include the following histologic subtypes: superficial spreading melanoma, nodular melanoma, acral lentiginous melanoma, and lentigo maligna melanoma. Cutaneous melanomas may arise from acquired or congenital melanocytic or dysplastic nevi. Melanomas may also arise in other anatomic sites including the gastrointestinal system, eye, urinary tract, and reproductive system. Melanomas frequently metastasize to lymph nodes, liver, lungs, and brain. (Experimental Factor Ontology, EFO_0000756)
